# cellular response to nitrogen starvation

Organism: Pseudomonas aeruginosa PAO1
Source: Gene Ontology annotations
Aspect: biological process
Evidence codes: IDA direct assay

Any process that results in a change in state or activity of a cell (in terms of movement, secretion, enzyme production, gene expression, etc.) as a result of deprivation of nitrogen.

Genes annotated directly (1):
- ppx (exopolyphosphatase): involved in, IDA PMID:24275100

Identifier: GO:0006995
Parent terms: is a cellular response to starvation; is a cellular response to nitrogen levels
